abnormal circulating cytokine level
Rattus norvegicus, Rat Genome Database, Mammalian Phenotype annotations

deviation from the normal levels in the blood of any of the non-antibody proteins made by inflammatory leukocytes and some non-leukocytic cells that affect the behavior of other cells

Identifier: MP:0010210
Parent terms: is a abnormal circulating protein level; is a abnormal cytokine level
Child terms with annotated genes: abnormal circulating interferon level (1); abnormal circulating tumor necrosis factor level (4); abnormal circulating interleukin level (5); abnormal circulating chemokine level (2); increased circulating cytokine level (4); decreased circulating cytokine level (3)

Genes whose perturbation gives this phenotype (1):
- Gla (galactosidase, alpha): PMID:34320241

Further genes annotated to more specific terms (6):
Adora2b, Arsb, Cfb, Dpp4, Gja8, Il1rl2
